Organism: Homo sapiens
Source: miEAA, NPInter precursor

microRNAs (4):
hsa-mir-421 hsa-mir-148a hsa-mir-148b hsa-mir-6807

microRNA set: PDCD6
